Organism: Mus musculus
Source: Gene Ontology annotations
Aspect: biological process
Evidence codes: IBA biological aspect of ancestor; IDA direct assay; IEA electronic annotation; IMP mutant phenotype; ISO sequence orthology; ISS sequence or structural similarity

Genes annotated directly (34):
- Senp7 (SUMO1/sentrin specific peptidase 7): involved in, IDA PMID:28095500
- Zdhhc11 (zinc finger, DHHC domain containing 11): involved in, IMP PMID:29429998; IBA
- Trim27 (tripartite motif-containing 27): involved in, IDA PMID:18248090; IEA; ISO
- Trim10 (tripartite motif-containing 10): involved in, IDA PMID:18248090; IEA
- Zdhhc1 (zinc finger, DHHC domain containing 1): involved in, IMP PMID:25299331; IBA; ISO
- Tmem120a (transmembrane protein 120A): involved in, IMP PMID:35013224; IEA; ISO
- Rnf135 (ring finger protein 135): involved in, IMP PMID:21147464; IMP PMID:23950712; IEA; ISO
- Nlrp6 (NLR family, pyrin domain containing 6): involved in, IMP PMID:26494172; IDA PMID:34678144; IEA; ISO
- Atad3a (ATPase family, AAA domain containing 3A): involved in, ISS; IEA
- Trim25 (tripartite motif-containing 25): acts upstream of or within, ISO | involved in, IDA PMID:18248090; IEA; ISO
- Trim31 (tripartite motif-containing 31): involved in, IDA PMID:18248090; IMP PMID:27992402; IEA; ISO
- Morc3 (microrchidia 3): involved in, IBA; IEA; ISO
- Ifit2 (interferon-induced protein with tetratricopeptide repeats 2): acts upstream of or within, IDA PMID:31390091 | involved in, IBA; ISO
- Trim11 (tripartite motif-containing 11): involved in, IDA PMID:18248090; IEA; ISO
- Trim8 (tripartite motif-containing 8): involved in, IDA PMID:18248090; IEA; ISO
- Nmb (neuromedin B): involved in, IDA PMID:31601264
- Apobec3 (apolipoprotein B mRNA editing enzyme, catalytic polypeptide 3): involved in, IDA PMID:16378963
- Pml (promyelocytic leukemia): involved in, IDA PMID:18248090; IEA; ISO
- Hcfc2 (host cell factor C2): acts upstream of or within, IMP PMID:28970238
- Ifih1 (interferon induced with helicase C domain 1): acts upstream of or within, IMP PMID:28031478; ISO | involved in, IBA; IEA; ISO
- Hdac6 (histone deacetylase 6): involved in, IMP PMID:26746851
- Duox1 (dual oxidase 1): involved in, IMP PMID:34168077; IEA; ISO
- Marchf2 (membrane associated ring-CH-type finger 2): involved in, IMP PMID:32935379
- Trim65 (tripartite motif-containing 65): acts upstream of or within, IMP PMID:28031478 | involved in, IEA
- Gbp2 (guanylate binding protein 2): involved in, ISS
- Trim59 (tripartite motif-containing 59): involved in, IDA PMID:18248090
- Traf3ip3 (TRAF3 interacting protein 3): acts upstream of or within, IMP PMID:31390091
- Dhx15 (DEAH-box helicase 15): involved in, IMP PMID:26494172; IDA PMID:34678144; IEA; ISO
- Akap1 (A kinase anchor protein 1): involved in, ISS; ISO
- Herc6 (hect domain and RLD 6): involved in, IMP PMID:38421872
- Nmbr (neuromedin B receptor): involved in, IMP PMID:31601264; IEA; ISO
- Rigi (RNA sensor RIG-I): acts upstream of or within, ISO | involved in, IDA PMID:26746851; ISS; IBA; IEA; 1 more
- Trim56 (tripartite motif-containing 56): involved in, IDA PMID:18248090
- Pbld1 (phenazine biosynthesis-like protein domain containing 1): involved in, IMP PMID:39362857; IEA; ISO

Genes annotated directly: involved in, IEA; ISO (19):
- Dhx35 (DEAH-box helicase 35)
- Trim13 (tripartite motif-containing 13)
- Prkra (protein kinase, interferon inducible double stranded RNA dependent activator)
- Trim62 (tripartite motif-containing 62)
- Pbld2 (phenazine biosynthesis-like protein domain containing 2)
- Trim32 (tripartite motif-containing 32)
- Eif2ak2 (eukaryotic translation initiation factor 2-alpha kinase 2)
- Trim28 (tripartite motif-containing 28)
- Dhx16 (DEAH-box helicase 16)
- Cgas (cyclic GMP-AMP synthase)
- Trim14 (tripartite motif-containing 14)
- Trim26 (tripartite motif-containing 26)
- Rela (Rela proto-oncogene, NFKB subunit)
- Tnf (tumor necrosis factor)
- Syk (spleen tyrosine kinase)
- Phb2 (prohibitin 2)
- Pde12 (phosphodiesterase 12)
- Phb1 (prohibitin 1)
- Mbl2 (mannose-binding lectin (protein C) 2)

Genes annotated directly: acts upstream of or within, ISO | involved in, ISO (4):
Mavs, Trim21, Traf3, Ube2w

Genes annotated directly: acts upstream of or within, ISO (12):
Cr2, Cul1, Dtx4, Ifnb1, Nlrp4a, Nlrp4b, Nlrp4c, Nlrp4e, Nlrp4f, Nt5c2, Ufl1, Usp38

Genes annotated directly: involved in, ISO (19):
Trim30d, Trim35, Myo1f, Nlrp1b, Trim12c, Trim30c, Trim5, Trim30a, Uap1, Usp7, Irf3, Trim15, Trim7, Mid2, Oas1h, Clpb, Oas1f, Nlrp1a, Kat2a

Genes annotated directly: acts upstream of or within, ISO | involved in, IEA; ISO (9):
- Traf6 (TNF receptor-associated factor 6)
- Usp44 (ubiquitin specific peptidase 44)
- Sting1 (stimulator of interferon response cGAMP interactor 1)
- Usp20 (ubiquitin specific peptidase 20)
- Tbk1 (TANK-binding kinase 1)
- Smarca5 (SNF2 related chromatin remodeling ATPase 5)
- Ubl7 (ubiquitin-like 7 (bone marrow stromal cell-derived))
- Otud4 (OTU domain containing 4)
- Trim6 (tripartite motif-containing 6)

Genes annotated directly: involved in, ISS; IEA; ISO (5):
Gbp5, Nck1, Serinc3, Serinc5, Dus2

Genes annotated directly: involved in, IBA; ISO (7):
Oas1d, Zbp1, Oas1c, Oas1e, Ifit3b, Ifit3, Oas1a

Genes annotated directly: involved in, IEA (4):
- Cxcl10 (C-X-C motif chemokine ligand 10)
- Trim80 (tripartite motif-containing 80)
- Ube2n (ubiquitin-conjugating enzyme E2N)
- Usp18 (ubiquitin specific peptidase 18)

Genes annotated directly: involved in, IBA (7):
Dhx58, Ifit1, Ifit1bl1, Oas2, Oas3, Oasl1, Oasl2

GO term: antiviral innate immune response
A defense response against viruses mediated through an innate immune response. An innate immune response is mediated by germline encoded components that directly recognize components of potential pathogens.
Identifier: GO:0140374
Parent terms: is a innate immune response; is a defense response to virus
